Organism: Mus musculus
Source: Alliance of Genome Resources disease annotations
Evidence codes: IEA electronic annotation; TAS traceable author statement

Associated genes (38):
- Agt (angiotensinogen): implicated via orthology, IEA based on srp-2 (Cel)
- Serpina11 (serine (or cysteine) peptidase inhibitor, clade A (alpha-1 antiproteinase, antitrypsin), member 11): implicated via orthology, IEA based on srp-2 (Cel)
- Serpina12 (serine (or cysteine) peptidase inhibitor, clade A (alpha-1 antiproteinase, antitrypsin), member 12): implicated via orthology, IEA based on srp-2 (Cel)
- Serpina16 (serine (or cysteine) peptidase inhibitor, clade A (alpha-1 antiproteinase, antitrypsin), member 16): implicated via orthology, IEA based on srp-2 (Cel)
- Serpina1a (serine (or cysteine) peptidase inhibitor, clade A, member 1A): implicated via orthology, IEA based on srp-2 (Cel)
- Serpina1b (serine (or cysteine) preptidase inhibitor, clade A, member 1B): implicated via orthology, IEA based on srp-2 (Cel)
- Serpina1c (serine (or cysteine) peptidase inhibitor, clade A, member 1C): implicated via orthology, IEA based on srp-2 (Cel)
- Serpina1d (serine (or cysteine) peptidase inhibitor, clade A, member 1D): implicated via orthology, IEA based on srp-2 (Cel)
- Serpina1e (serine (or cysteine) peptidase inhibitor, clade A, member 1E): implicated via orthology, IEA based on srp-2 (Cel)
- Serpina1f (serine (or cysteine) peptidase inhibitor, clade A, member 1F): implicated via orthology, IEA based on srp-2 (Cel)
- Serpina3a (serine (or cysteine) peptidase inhibitor, clade A, member 3A): implicated via orthology, IEA based on srp-2 (Cel)
- Serpina3b (serine (or cysteine) peptidase inhibitor, clade A, member 3B): implicated via orthology, IEA based on srp-2 (Cel)
- Serpina3c (serine (or cysteine) peptidase inhibitor, clade A, member 3C): implicated via orthology, IEA based on srp-2 (Cel)
- Serpina3f (serine (or cysteine) peptidase inhibitor, clade A, member 3F): implicated via orthology, IEA based on srp-2 (Cel)
- Serpina3g (serine (or cysteine) peptidase inhibitor, clade A, member 3G): implicated via orthology, IEA based on srp-2 (Cel)
- Serpina3i (serine (or cysteine) peptidase inhibitor, clade A, member 3I): implicated via orthology, IEA based on srp-2 (Cel)
- Serpina3j (serine (or cysteine) peptidase inhibitor, clade A (alpha-1 antiproteinase, antitrypsin), member 3J): implicated via orthology, IEA based on srp-2 (Cel)
- Serpina3k (serine (or cysteine) peptidase inhibitor, clade A, member 3K): implicated via orthology, IEA based on srp-2 (Cel)
- Serpina3m (serine (or cysteine) peptidase inhibitor, clade A, member 3M): implicated via orthology, IEA based on srp-2 (Cel)
- Serpina3n (serine (or cysteine) peptidase inhibitor, clade A, member 3N): implicated via orthology, IEA based on srp-2 (Cel)
- Serpina6 (serine (or cysteine) peptidase inhibitor, clade A, member 6): implicated via orthology, IEA based on srp-2 (Cel)
- Serpina7 (serine (or cysteine) peptidase inhibitor, clade A (alpha-1 antiproteinase, antitrypsin), member 7): implicated via orthology, IEA based on srp-2 (Cel)
- Serpina9 (serine (or cysteine) peptidase inhibitor, clade A (alpha-1 antiproteinase, antitrypsin), member 9): implicated via orthology, IEA based on srp-2 (Cel)
- Serpinb11 (serine (or cysteine) peptidase inhibitor, clade B (ovalbumin), member 11): implicated via orthology, IEA based on srp-2 (Cel)
- Serpinb1a (serine (or cysteine) peptidase inhibitor, clade B, member 1a): implicated via orthology, IEA based on srp-2 (Cel)
- Serpinb2 (serine (or cysteine) peptidase inhibitor, clade B, member 2): implicated via orthology, IEA based on srp-2 (Cel)
- Serpinb3a (serine (or cysteine) peptidase inhibitor, clade B (ovalbumin), member 3A): implicated via orthology, IEA based on srp-2 (Cel)
- Serpinb3b (serine (or cysteine) peptidase inhibitor, clade B (ovalbumin), member 3B): implicated via orthology, IEA based on srp-2 (Cel)
- Serpinb3c (serine (or cysteine) peptidase inhibitor, clade B, member 3C): implicated via orthology, IEA based on srp-2 (Cel)
- Serpinb5 (serine (or cysteine) peptidase inhibitor, clade B, member 5): implicated via orthology, IEA based on srp-2 (Cel)
- Serpinb7 (serine (or cysteine) peptidase inhibitor, clade B, member 7): implicated via orthology, IEA based on SERPINB7 (Hsa)
- Serpind1 (serine (or cysteine) peptidase inhibitor, clade D, member 1): implicated via orthology, IEA based on srp-2 (Cel)
- Serpine2 (serine (or cysteine) peptidase inhibitor, clade E, member 2): implicated via orthology, IEA based on srp-2 (Cel)
- Serpinf1 (serine (or cysteine) peptidase inhibitor, clade F, member 1): implicated via orthology, IEA based on srp-2 (Cel)
- Serpinf2 (serine (or cysteine) peptidase inhibitor, clade F, member 2): implicated via orthology, IEA based on srp-2 (Cel)
- Serping1 (serine (or cysteine) peptidase inhibitor, clade G, member 1): implicated via orthology, IEA based on srp-2 (Cel)
- Serpini1 (serine (or cysteine) peptidase inhibitor, clade I, member 1): implicated, TAS (Serpini1<tm1Dpw>) PMID:12837630 | implicated via orthology, IEA based on SERPINI1 (Hsa), srp-2 (Cel)
- Serpini2 (serine (or cysteine) peptidase inhibitor, clade I, member 2): implicated via orthology, IEA based on srp-2 (Cel)

Disease: familial encephalopathy with neuroserpin inclusion bodies
A neurodegenerative disease that is characterized by intraneuronal inclusions of mutant neuroserpin resulting in progressive encephalopathy, dementia and seizures and has material basis in a mutation in the SERPINI1 gene inherited in an in autosomal dominant pattern.
Identifier: DOID:0050831
Synonyms: familial dementia with neuroserpin inclusion bodies; familial encephalopathy with Collins bodies; FENIB; SERPINI1-related disorder
Parent terms: is a autosomal dominant disease; is a Nervous System Heredodegenerative Disorders; is a Myoclonic Epilepsies
